# immunodeficiency 65

Organism: Homo sapiens
Source: Alliance of Genome Resources disease annotations
Evidence codes: IAGP association of genotype and phenotype

A primary immunodeficiency disease characterized by onset in early infancy of recurrent and severe viral infections, impaired cellular type I interferon response, and poor outcomes after vaccination with live attenuated vaccines that has material basis in homozygous or compound heterozygous mutation in the IRF9 gene on chromosome 14q12.

Associated genes (1):
- IRF9 (interferon regulatory factor 9): implicated, IAGP

Identifier: DOID:0111978
Synonyms: IMD65; immunodeficiency 65, susceptibility to viral infections
Parent terms: is a autosomal recessive disease; is a primary immunodeficiency disease
